FENARIMOL
Homo sapiens, DSigDB

Evidence: PubChem bioassay activity

Targets (7):
- CYP19A1 (cytochrome P450 family 19 subfamily A member 1): Potency 21.6899 uM
- ESR1 (estrogen receptor 1): Potency 9.6885 uM; Potency 17.6783 uM; Ratio Potency (uM) 17.6783 uM; Ratio Potency (uM) 51.8676 uM
- NR3C1 (nuclear receptor subfamily 3 group C member 1): Potency 48.9662 uM
- NR1H4 (nuclear receptor subfamily 1 group H member 4)
- NFE2L2 (NFE2 like bZIP transcription factor 2): Ratio Potency (uM) 12.9199 uM
- AR (androgen receptor): Potency 24.5412 uM; AR Potency (uM) 68.5896 uM
- PPARG (peroxisome proliferator activated receptor gamma): Potency 54.941 uM
